Regenerating human pro-islet peptide (REG3A)
Therapeutic Target Database, clinical trial target

Gene: REG3A
Synonyms: Regenerating islet-derived protein III-alpha; Regenerating islet-derived protein 3-alpha 15 kDa form; Regenerating islet-derived protein 3-alpha; Reg III-alpha; REG3A; REG-3-alpha; Pancreatitis-associated protein 1; Human proislet peptide; Hepatointestinal pancreatic protein; HIP/PAP
Function: Bactericidal C-type lectin which acts exclusively against Gram-positive bacteria and mediates bacterial killing by binding to surface-exposed carbohydrate moieties of peptidoglycan. Regulates keratinocyte proliferation and differentiation after skin injury via activation of EXTL3-PI3K-AKT signaling pathway.

Drugs by highest clinical status
Phase 2: ALF-5755 (modulator)
Phase 1: HIP-2B (modulator)
